Curated Gene Ontology annotations of one organism
Evidence codes: EXP inferred from experiment; ISS sequence or structural similarity

host cell cytoplasm (cellular component, GO:0030430)
- U19 (Apoptosis inhibitor U19): located in, ISS

host cell nucleus (cellular component, GO:0042025)
- U19: located in, EXP PMID:24314634

viral tegument (cellular component, GO:0019033)
- U11 (Large structural phosphoprotein): located in, ISS

Organism: Human betaherpesvirus 6B
